Organism: Homo sapiens
Source: Harmonizome dataset Phosphosite Textmining Biological Term Annotations
Set type: biological term
Association: protein-biological term associations by occurrence of biological term in abstracts of publications describing phosphosite on protein
Measurement: association by text-mining

Genes (349):
PRKCD, AURKA, MAPK1, TCP1, GSK3B, TAGLN2, PML, REV3L, LLGL2, GTSE1, FANCD2, SIAH2, MAP2K1, SIRT1, THOC5, ATXN1, ING1, NHEJ1, RAD51, COP1, MTOR, CCNE1, MARS1, LRP6, CFL1,
TOB2, DAB1, RPS6KA1, GRB2, CDC73, BRIP1, CAD, TSC1, STAT5B, CDK2AP1, BECN1, CTNNB1, CHUK, CDC25C, H3-3A, CDKN1A, MDM2, NKX3-1, RAP1GAP, EZR, USP28, PDGFRB, JUN, NR2C1, RUNX3,
PPP1R2, CUL5, YWHAZ, BANP, NME1, BUB1, DCC, CCND1, PIAS1, CTBP1, GTF2I, PPP2CA, CEBPB, EGFR, RAF1, MYOD1, EIF2AK2, SP1, USP10, DLC1, HSPB1, TDP1, BTK, BAK1, TERF1,
AGAP2, FYN, DYRK2, MRE11, FUS, H2BC15, TAB1, ANKRD17, TP63, PTPN11, MCM2, PPP1CA, DLG1, COPS6, USP7, TSC2, PIDD1, BUB3, NFKB2, RAD9A, RPS6KB1, CDX2, BCL2, RRM2B, PLK1,
WWOX, MRTFA, DCK, SMAD2, TACC3, EEF2, LIMK1, NCOA3, XRCC6, DAB2, LATS1, MAP2K4, WRN, RIN1, STK11, MYC, TOB1, DAXX, H3C1, HIF1A, NPM1, GSK3A, CEP164, ZNF420, RPA2,
SNAI1, EEF2K, MAPKAPK5, BCLAF1, IRF2, MDC1, PRKD1, STAT3, GRIN1, YAP1, EWSR1, ARHGDIB, NBN, TP53, CEACAM1, SMC3, PRKCZ, RNF20, CENPA, NFAT5, RPTOR, RNF7, RPS6, PRKAA1, CREB1,
XPA, NUAK1, MAP3K7, EIF2S1, BRCA1, RALA, CHEK1, MAPK14, CCNB1, PPP1R12A, STRAP, BTG2, MAPK3, MAPKAPK2, NUSAP1, C1QBP, HNRNPU, NFKBIA, ATR, TLK1, ESR1, VAMP2, TFEB, H2AC13, TELO2,
RAPH1, PPP2R5C, TAOK3, RNF40, HMGN1, JAK3, PRKCB, PIP4K2B, RCHY1, EIF6, RBBP8, APBB2, CDK1, AKT1, IKBKG, APLF, PDPK1, MAP3K20, MAP3K5, EIF4E, STK3, FLT3, YWHAG, ERBB2, STAT5A,
SHC1, PRKCQ, NIBAN1, E2F1, H2BC3, PRKCE, EIF4G1, CACNG2, BID, AVEN, CYLD, FOXM1, ELK1, ELAVL1, MCM7, TRIO, EP300, GRIA1, NR3C1, FOXO3, SYN1, TWIST1, H1-2, CROCC, LLGL1,
CDKN1B, ZNF148, BLM, EIF2AK3, KHSRP, FOXO1, PPP1R13L, LATS2, PRLR, PHF20, WWTR1, PTEN, AKAP12, PRKCA, PRPF19, ST13, UIMC1, XRCC5, SRC, NSD2, CLSPN, TOPORS, KAT5, MAPK8, TRIM28,
SIAH1, DAPK1, BMPR1A, ATF2, BARD1, ASAP3, IP6K2, RELA, CRKL, FLCN, MCM3, PRKDC, FHIT, TP53BP1, NABP2, ATF1, FBXO31, RAD50, ATM, TOPBP1, IL2RB, FOXO4, RBM5, NF2, TTC5,
VRK1, DCLRE1C, IRS1, LIG3, TERF2, IRF8, BAD, KAT6A, ZNHIT1, XRCC4, HSF1, SMC1A, MCL1, ERRFI1, TAOK1, EIF4EBP1, CDK5, PNKP, EYA3, SMAD3, CCDC6, CDKN1C, AATF, MYL12B, PTK2,
RB1, PGAM1, TP73, H2AX, TCF3, PECAM1, SPI1, MAPT, MCC, STAT1, CREBBP, BMX, EPOR, ARAF, PGR, AURKB, ABL1, PINX1, BBC3, MEN1, SMAD1, CCNE2, IKBKB, STK38, RAD17,
AKT2, PRKCI, XRCC3, MDM4, VHL, FBXW7, ERBB3, CHEK2, RXRA, RASSF1, TOP2A, DBF4, CDC25A, WWC1, OPRK1, CDKN2A, POLR2A, ACACA, MET, PRKAA2, MOB1B, CDK2, MAPK9, ENAH

Gene set: tumor-suppressor-proteins
